microRNA set: GAUAUUU
Species: Homo sapiens
Database: miEAA, miRBase Seed family mature

microRNAs (1):
- hsa-miR-3145-3p
